nuclear chromosome telomeric region
Homo sapiens, miEAA, miRPathDB GO Cellular component mature

microRNAs (8):
- hsa-miR-1-3p
- hsa-miR-100-5p
- hsa-miR-107
- hsa-miR-193b-3p
- hsa-miR-2909
- hsa-miR-34a-5p
- hsa-miR-6822-3p
- hsa-miR-935
